Transcription factor: KLF6 (KLF transcription factor 6)
Species: Homo sapiens
Database: ChEA3 tissue library, innate immunity
Content: genes co-expressed with the factor in samples of this tissue

Co-expressed genes (300):
NFKBIZ, DUSP1, OTUD1, PTGER4, TAGAP, STX11, FOS, CCNL1, GPR183, B2M, KLF4, AKAP13, KLF2, ZFAND5, CD83, NR4A2, CSRNP1, RASGEF1B, PRDM1, RIPK2, ID2, KLF10, ZNF800, ARL4A, ING3,
ZFP36, FOSB, MCL1, IER2, CD69, RP11-182I10.2, ELF1, UBE2D3, ATXN7, NFIL3, TES, PHACTR1, SLC37A1, REL, CHMP1B, BHLHE40, DENND1A, GNA13, NLRP3, AL049758.2, JOSD1, SMG1P2, C9orf72, JMJD1C, MYADM,
NBPF26, ZNF331, NDEL1, MYLIP, PDE4B, JAK1, H3P6, PIGA, MYD88, STK17B, OSTF1, KLF11, C5orf58, GPCPD1, HSPE1P26, JUN, AC092881.1, RGS17P1, NR4A3, PIP4K2A, CD55, USP15, LRRFIP1, AHR, ERMN,
PSME1, CHD1, CYTIP, PSMB9, CTD-2262B20.1, RP13-228J13.8, CYTH1, CCNDBP1, KBTBD8, CHMP4BP1, HLA-C, TMSB4XP1, HLA-DRA, TIPARP, NBPF10, ZBTB43, MAP3K1, KLF3, DYSF, ENPP4, YPEL5, ARIH2, CAST, SPG11, GGNBP2,
DOCK8, RP11-9M16.3, RP13-228J13.6, SIRAL2, CTB-50E14.5, SP100, CD86, PPP1R15B, CNTLN, PER1, GOLGA8H, JAK2, STX17, HLA-L, VTI1A, USP25, RGS1, C17orf107, ATG3, UBC, CYSLTR2, ANKRD44, NRIP1, MAFF, MAT2B,
CTSLP8, H3-3B, ETV3, LEKR1, RP11-271C24.3, STK4, BCL2L11, TRAFD1, BNIP2, RAB11FIP1, EDEM1, KDM4C, UVRAG, PTGER2, NANOGP4, GPR22, BTG1, PMAIP1, DAPP1, HLA-DPA1, SGK1, RP11-170L3.4, LAP3, POLK, TANK,
RP11-18B3.3, HMGN1P3, PRRG4, TNFSF13B, SHOC2, NFKBIA, CLK1, TMEM131, SRGN, CEP135, ATP11C, MAP3K8, CLINT1, VRK2, POGLUT1, PARP9, TAP2, CALCOCO2, TAP1, NONOP2, PAN3, CMTM6, ZNF655, FNBP1, ATAD2B,
MOB1A, HTATIP2, IRF1, USP3, HACD4, RP1-229K20.5, RHOB, PATL1, CAPN3, PRMT1P1, RP11-631M6.3, YPEL2, ARID3B, PPP2CA, ZNF267, SMG1P4, OSER1, TLR3, CALHM6, UBXN4, NMI, ETV6, HLA-DQB1, BACH1, ACOT9,
CCR7, SRGAP2, ADGRE5, CD74, HLA-B, AC010733.5, IMPDH1P10, PRDX3P1, BTN3A3, OAS3, CASP9, TVP23CP1, ZNF92, ZNG1B, HLA-E, CTC-507E2.2, ZNF410, SRSF6, ARF6, CDC14A, TRAF6, TVP23A, PNPLA8, NDE1, ERICH1,
OXCT2P1, EPSTI1, RP11-193I22.2, NAA25, ANKRD10, AC125232.1, NR4A1, ABHD3, TRIM22, PLAAT4, UBE2L6, AC002543.2, ACTG1P3, PHYKPL, RAB8B, STAT1, SNX15, ARAP2, HSH2D, HLA-DQA1, GIMAP4, ATF3, NIBAN1, TENT4B, TRAPPC10,
CYLD, TRIM34, EEF1DP3, CYRIB, GLULP5, TATDN1P1, AC107982.4, PSME2, FYB1, TAS1R1, LMOD2, TNFAIP3, PLEKHG2, BCL2L2-PABPN1, HUS1B, HLA-A, PP2D1, GARIN4, VAMP5, TULP2, ARMH3, PHACTR2, CFLAR, USP16, RELT,
GSTK1, ULK4P3, HERPUD1, GNG5, ZFY, XXBAC-BPG246D15.9, CHRM4, MCF2, KDM1B, AC104650.1, SLC24A4, HCAR3, OXSR1, RGS2, TMCC3, PLAGL1, ATP6V0E1P1, LIPN, NBPF12, SRSF7, DISC1, PLCL2, FOXP1, DSE, RNFT1
